histone H3K79 monomethyltransferase activity
Drosophila melanogaster, Gene Ontology annotations

Catalysis of the reaction: L-lysyl79-[histone H3] + S-adenosyl-L-methionine = H+ + N6-methyl-L-lysyl79-[histone H3] + S-adenosyl-L-homocysteine.

Identifier: GO:0120505
Parent terms: is a histone H3K79 methyltransferase activity
Aspect: molecular function
Evidence codes: IMP mutant phenotype

Genes annotated directly (1):
- gpp (grappa): enables, IMP PMID:15371351
